Organism: Homo sapiens
Source: miEAA, miRPathDB GO Biological process mature

microRNAs (7):
- hsa-miR-1-3p
- hsa-miR-125a-5p
- hsa-miR-126-3p
- hsa-miR-196b-5p
- hsa-miR-34a-5p
- hsa-miR-451a
- hsa-miR-4670-5p

microRNA set: positive regulation of cytosolic calcium ion concentration
